K562
Homo sapiens, Harmonizome dataset Achilles Cell Line Gene Essentiality Profiles

Human chronic myeloid leukemia in blast crisis established from the pleural effusion of a 53-year-old woman with chronic myeloid leukemia (CML) in blast crisis in 1970. (BRENDA Tissue and Enzyme Source Ontology, BTO_0000664)

Set type: cell line
Association: gene-cell line associations by sensitivity of cell line to gene knockdown
Measurement: relative cell proliferation

Increased fitness (263):
GJC1, ATP5F1D, DIP2A, VHL, SOS2, CCR10, SRI, ZNFX1, GAPDHS, SLC12A6, EIF3I, TRIM68, NUCB1, FRAS1, ACO1, ZNF217, GRM6, FGFR1, CRYBB1, OR10S1, ZSCAN20, IDS, LIG3, CEBPZ, MPPED1,
ABHD11, TMPRSS11B, LRSAM1, PLIN3, BMP7, PTGIR, LYN, POLD1, GK, CLCA2, TK1, LANCL1, NCOA3, MYL7, CD207, MAFK, AHCTF1, CCL5, HRAS, HS6ST3, HPR, QSOX1, CHST10, TRIM33, EPHA8,
RBMX, LSM7, CHRNB1, STAMBPL1, SPRYD7, ANXA7, NECTIN2, PRP4K, IRF1, PRPF31, ZNF584, MTHFR, RBMXL1, HTR6, PHPT1, S1PR5, LIN52, ADRM1, MICA, TNFAIP8L2-SCNM1, MBD3, ZNF101, PPT2-EGFL8, NAA10, RAB11A,
SOX7, TRIM7, SPIB, JDP2, BLOC1S1, QRSL1, ZNF521, PLCH1, ZNF84, AIPL1, EVX1, SEMA3D, PLA2R1, PHF23, PPP2R3B, ITPKA, CCND1, ARHGAP24, IRX6, CSF3, RAB33A, SLC39A7, NMNAT1, PIK3R2, ZNF500,
ABHD16B, NCS1, GNB1L, PRSS48, PSMD14, ANK3, RPS12, ZNF738, PDLIM5, GALNS, RAP2A, ATP6V1H, GDF15, TBX3, NEUROD4, GEMIN2, ANKRD49, SLC12A2, PLOD3, RASAL1, RYR1, GCH1, TASP1, DCHS1, SLC10A3,
TUSC1, ACACA, CPLANE2, HSD17B12, RC3H2, PEX3, SLC25A13, AATF, BLOC1S1-RDH5, CLEC2D, SOHLH1, UQCRQ, PSKH1, SLC35E2B, EAF2, FBLN1, HUNK, PSMA4, DGKB, THNSL1, IGSF8, CTSD, LOC729739, SNRNP27, CCNB1IP1,
MAN2A2, NOD2, MDFI, IL36A, TPM3, KCNN1, FHIT, FZD8, TONSL, SLC37A1, IL10RB, MTREX, FNDC3B, PITX3, VANGL1, ANKRD17, VPS13D, IGFBP1, DHX15, ZNF672, YWHAQ, SYNPR, MAN1A1, DNAJC7, RPGRIP1,
S100A4, ADD1, RNF141, ZIK1, PDXK, CRNN, RPTOR, CRELD1, CDAN1, CD47, KIF1C, FCGBP, DEGS2, ACTR3, TMPRSS4, WFIKKN2, XPOT, ULK2, SLC6A20, SLAMF1, GPR78, TRPC7, TEAD3, PDE9A, APLP1,
ZP3, ZNF440, RAB20, FLNB, OR4D1, ARHGAP26, NPTXR, NDUFS7, PPT2, ADAM29, PRKD1, NAPSA, CNGB1, SYT1, SLC41A1, FOSL2, SCARF1, ARAP1, TNPO3, SOX6, HSD11B1L, OR56B1, IGFBP6, DDOST, EFHC1,
GPR31, OIP5, PLEKHA5, MYF6, DNAJC8, PAN2, OSR1, ZNF124, RHOB, FER, ADIPOR1, DOCK2, P2RX4, THRA, ACTL8, CEACAM1, HTT, FUT6, SMG1, VPS13B, DDX51, USP7, FOXI1, COPB2, ENO1,
ADAMTS9, EGLN2, LOC390705, H3C4, LIMS1, NR1H4, ZKSCAN1, STYX, TCEAL1, SNAPIN, RPS6KL1, ICAM4, CRX

Decreased fitness (221):
PTPN1, PSTPIP2, GMPR, PCDHA4, CLNS1A, VPREB1, RASD2, MTHFD1, POLRMT, NCOR1, PLA2G7, NR5A1, EPB41, SCD, BPNT2, TRPV2, OR3A2, EZH2, ABL1, DLST, C17orf75, ARSB, KCNIP4, DYNLL1, AKAP8,
GLUD1, AP3S1, SNAPC2, DDX5, SREBF1, LPA, ADGRF1, REXO2, MLKL, BCR, SMARCB1, H4C16, NRIP3, RAB19, PRKD3, DEGS1, H2AB2, DERA, PBX2, KAT2A, PSMC1, PADI3, MED19, S100A3, GPSM1,
MGAT4C, ITGA3, LIPH, AGAP2, HCAR1, CD163, MAPKAP1, RBBP4, NFKBIA, DDX27, PSIP1, PAPPA2, STIL, SMU1, OXSR1, HS3ST3B1, TCF3, TRIM62, FAM131B, CDH3, MCHR1, UCK1, TAF10, GSR, IFNA8,
ABCD2, SRD5A1, RPS29, UGP2, MRPS28, EP300, PPP4R1L, NF1, PNPT1, MEX3B, RBM25, TBX4, GDPD2, CBFA2T3, ACSL6, ST8SIA2, SP1, TAS2R1, THADA, OGDH, LAMB3, TRIR, EIF4A1, SLC30A9, PIR-FIGF,
AURKB, GARS1, ALS2CL, MYB, DNA2, MRM3, MRGPRF, IL20, ESPL1, PDE11A, ACOT4, IL9R, PLRG1, SMAD4, RARS1, TAF13, PUF60, NOCT, ERP44, PCDHB4, LZIC, LOC441528, CARS1, PPP2R2A, CHRNG,
FLT3, PDILT, SPTLC1, BCL9L, SMARCA4, BRSK2, RASA2, HNRNPH3, MAD1L1, APEX1, NPC1, B3GNT2, ME2, NOX4, LMBR1, ZNF174, GPBAR1, OIT3, NDST3, CAD, PISD, DNM1P46, CTNNBL1, KCNE4, IMPA2,
CAMKV, SLC2A3, PAPOLG, STK32C, ZMIZ1, ZNF281, CEACAM3, YME1L1, UBR2, TUBB, MED14, UBE2H, ALG8, EIF4A3, TPST2, ABCB7, BCAT1, TAF2, SOCS6, NDUFB3, ACO2, PPP4R1, HUWE1, CD59, MGAT1,
TRPC3, ASRGL1, ABAT, MTNR1B, USP49, ELAC2, PTGR1, CPSF2, CFD, HNRNPH1, SAR1B, ZNF45, PRAG1, A2ML1, RGS18, EPHA7, UGT2A1, FAHD1, MS4A6E, GTF2IRD1, LENG8, ACTL6A, COX7B2, WNK3, RASGEF1C,
GTF3C3, AMELX, LEO1, TRIM27, SSBP2, USP6, CLDN8, CDKN1C, TMLHE, UBQLN1, CXCR3, OR7A5, CCDC146, KITLG, SLC2A4, PPP2R5A, MYBBP1A, DECR1, CDC40, ABCC8, SFXN2
